Organism: Caenorhabditis elegans
Source: WormBase anatomy annotations

Genes expressed here (7):
- pes-1 (Forkhead box protein pes-1): WBPaper00001926
- ten-1 (EGF-like domain-containing protein;Teneurin-1;Tox-GHH domain-containing protein): WBPaper00025239
- egl-18 (Putative transcription factor egl-18): WBPaper00004833
- hcp-3 (Histone H3-like centromeric protein hcp-3): uncertain, WBPaper00005281
- hlh-2 (Helix-loop-helix protein hlh-2): WBPaper00002826
- nhr-2 (Nuclear hormone receptor family member nhr-2): uncertain, WBPaper00002779
- elt-6 (Transcription factor elt-6): WBPaper00040986; WBPaper00004833

Genes expressed here: WBPaper00040986 (24):
alr-1, ceh-41, eef-1A.1, myrf-2, C50F7.5, lin-26, gadr-1, saeg-2, cdc-5L, attf-4, sup-37, moe-3, madf-10, cnd-1, dpl-1, R144.3, pha-4, F21D5.9, dhhc-10, ceh-21, cep-1, C25D7.10, ceh-43, egl-27

Structure: ABpraaaaa
embryonic cell
Identifier: WBbt:0006631
Parent terms: is a embryonic cell
